decreased gnawing activity
Rattus norvegicus, Rat Genome Database, Mammalian Phenotype annotations

decreased biting or chewing on something

Identifier: MP:0012344
Parent terms: is a abnormal stationary movement; is a abnormal voluntary movement

Genes whose perturbation gives this phenotype (1):
- Aph1b (aph-1 homolog B, gamma secretase subunit): PMID:15721236
